GO term: 1-alkylglycerophosphocholine O-acetyltransferase activity
Species: Bos taurus
Database: Gene Ontology annotations
Description: Catalysis of the reaction: 1-alkyl-sn-glycero-3-phosphocholine + acetyl-CoA = 1-alkyl-2-acetyl-sn-glycero-3-phosphocholine + CoA.
Identifier: GO:0047192
Parent terms: is a O-acetyltransferase activity
Aspect: molecular function
Evidence codes: IEA electronic annotation

Genes annotated directly (1):
- LPCAT2 (lysophosphatidylcholine acyltransferase 2): enables, IEA
